phosphomannomutase activity (GO:0004615)
Homo sapiens, miEAA, GO Annotations indirect mature

microRNAs (1):
- hsa-miR-484
